Organism: Drosophila melanogaster
Source: FlyEnrichr library GO Molecular Function 2018
Set type: genes annotated to a Gene Ontology molecular function

Genes (17):
- CG10096 (uncharacterized protein)
- CG10097 (uncharacterized protein)
- CG12268 (uncharacterized protein)
- CG1441 (uncharacterized protein)
- CG14893 (uncharacterized protein)
- CG17560 (uncharacterized protein)
- CG17562 (uncharacterized protein)
- CG30427 (uncharacterized protein)
- CG34342 (uncharacterized protein)
- CG4020 (uncharacterized protein)
- CG4770 (uncharacterized protein)
- CG5065 (uncharacterized protein)
- CG8303 (uncharacterized protein)
- CG8306 (uncharacterized protein)
- FarO (Fatty acyl-CoA reductase in oenocytes)
- Sgp (Sgroppino)
- wat (waterproof)

Gene set: fatty-acyl-CoA reductase (alcohol-forming) activity (GO:0080019)
